Organism: Homo sapiens
Source: DSigDB
Evidence: PubChem bioassay activity

Targets (4):
- EZH2 (enhancer of zeste 2 polycomb repressive complex 2 subunit)
- EHMT2 (euchromatic histone lysine methyltransferase 2): Potency 17.7828 uM
- KAT2A (lysine acetyltransferase 2A): Potency 11.2202 uM
- VDR (vitamin D receptor): Potency 39.8107 uM

Compound: GW3965
